Organism: Candida albicans SC5314
Source: Candida Genome Database phenotype annotations

Genes whose perturbation gives this phenotype (1):
- GLR1 (glutathione-disulfide reductase): null, homozygous diploid, classical genetics PMID:26039593

Phenotype: resistance to chemicals: increased (formaldehyde)
Parent terms: is a resistance to chemicals: increased
